# lipid transport

Organism: Candidozyma auris
Source: Gene Ontology annotations
Aspect: biological process
Evidence codes: IEA electronic annotation

The directed movement of lipids into, out of or within a cell, or between cells, by means of some agent such as a transporter or pore. Lipids are compounds soluble in an organic solvent but not, or sparingly, in an aqueous solvent.

Genes annotated directly (1):
- CJI97_005567: acts upstream of or within, IEA

Further genes annotated to more specific terms (14):
- B9J08_000018
- B9J08_000435
- B9J08_000444
- B9J08_002346
- B9J08_002732
- B9J08_004344
- B9J08_004364
- B9J08_004766
- CJI97_000025
- CJI97_000435
- CJI97_001889
- CJI97_002785
- CJI97_004407
- CJI97_004686

Identifier: GO:0006869
Parent terms: is a transport; part of lipid localization
Child terms with annotated genes: phospholipid transport (11); lipid translocation (2); glycolipid transport (2); intermembrane lipid transfer (2)
